Organism: Homo sapiens
Source: Enrichr library ARCHS4 TFs Coexp
Set type: genes whose expression correlates most with the named gene across public RNA-seq samples
Resource: http://amp.pharm.mssm.edu/archs4

Genes (299):
SSH3, CDC37, SCAMP4, MED16, RP11-488L18.3, RP11-49K24.5, ARMC7, STAT5A, RPS2, IL12RB2, CYP4F23P, DPP7, SCAP, RP11-12J10.3, CCDC106, THEM6, TMEM214, ABHD16B, CCDC97, USP43, ZCCHC10, GRWD1, EEFSEC, LA16C-60H5.7, PMS2P5,
WDR18, NXT2, NPEPL1, ATP6V1E2, HINT2, ATP13A1, DNLZ, NDUFB7, SH3BGRL, NUCB1, SHKBP1, DIPK1B, TRIM28, LMF1, AC079248.1, P3H4, TTC31, UCN, SLC38A10, NAPRT, VCP, ISOC2, AC079767.3, FOXC1, RPL8,
EIF3G, SCAF1, MAF1, SCAMP2, AC016292.3, RPS2P46, HIRIP3, CAPN10, ZNF672, THOC6, BOP1, ZFP36L2, GGT1, HGSNAT, MAPKAPK3, FLI1, CNOT11, TEN1, LA16C-360H6.2, SLC39A4, ARL6IP4, DYTN, PTBP1, INPPL1, DHX37,
SACK1H, PTPA, DPF2, RP11-310A13.2, THAP4, TOMM70, TMEM204, RP11-90H3.1, FBXW8, TMED3, NOXA1, AAMP, SLC52A2, RAVER1, RBM42, LMO2, CENPB, RPP25, RP11-474L23.3, COMT, NUS1, RHOT2, VTI1BP2, TMEM161A, FLII,
TRBV12-4, SRSF9, SCAMP3, SSNA1, PTGES2, TESPA1, TM9SF4, DOLK, HSPA8P4, SYPL1, SMARCB1, NENF, MAML2, RARRES2P2, BCS1L, PCIF1, IL17RC, STK25, POLR2E, GLI4, PPAN, SLC35H1, PLD4, AC108938.5, RP11-2C24.5,
DOHH, LIME1, EMD, PWWP2B, C1GALT1C1L, PKN1, TMEM129, TMEM205, SPG21, LMLN, PDF, HYAL3, TPCN1, CYBA, SMARCA4, TAF6L, STUB1, MEN1, RP11-313M3.1, ARF5, ZKSCAN5, LIMD2, RPL29, PSMD3, KIAA2013,
MRPL4, IRF5, TRABD, MACROH2A1, NRTN, CCDC85B, CFL1, SCRIB, B4GALT2, DYNC2I2, TBC1D3E, CCDC22, MTDH, TMEM259, GALNT2, TPT1P11, MRPL12, ZNF768, PIM3, RELB, PPP6R2, RP11-313P13.4, SYNGR2, HGS, SDF4,
RALY, GPX1P2, SIT1, CHTF8, PSKH1, MGRN1, FBXL15, HMG20B, ZNF524, GPRC5C, C11orf68, ANAPC2, HOXA10, AC004057.1, UNGP3, ARHGDIB, COPE, RPL26P19, HNRNPUL2-BSCL2, SNX12, CCDC61, CHERP, CLDN3, PUF60, ALDH16A1,
GZMH, TP53I13, ZNF598, POLRMT, EGFL7, SNRPA, PTPRCAP, PRCC, OXLD1, TOMM40, MAGEL2, RP11-251G23.2, RP11-314N13.10, BASP1P1, DDX28, DDX54, EDA, MZT2B, RNASET2, CERS4, LMAN2, PGPEP1L, CDIPT, SLPI, C15orf62,
PPP4C, TGM7, HM13, IRF2BP1, TMEM160, CLDN16, RPS6KA4, PRRG2, EPOR, HSF1, RCC1L, ARID5A, TALDO1, MRPS2, RP11-299J3.6, MPL, PSMB10, NKX2-3, AF196972.3, HNRNPM, P4HB, TKFC, RP11-26J3.4, MRPL23, AOX3P,
EPHB4, ESYT1, SMARCD2, YJU2, CLN6, SLC2A4RG, AC093724.2, TRAJ33, ANTKMT, METTL1, TSSC4, NF1P7, NFATC1, PMS2P6, NELFB, AF146191.1, INO80B-WBP1, RP11-378J18.6, PFN1, CLTB, ARPC4-TTLL3, CICP13, INO80B, RPUSD1, SCT,
ZNF628, SGSM2, ASB13, PPP1R35, SURF4, SART1, AC007325.2, KRT17P1, TRAPPC3, ZBTB42, NEK9, FGD5, SCYL1, CAPZB, SCAND1, E2F4, ARAF, SUPT3H, GNB2, FAM174C, RPS4XP4, MAP3K11, RNF126, PRMT5

Set: ZNF837 human tf ARCHS4 coexpression
